PUS1 K562
Homo sapiens, ENCODE eCLIP, as collected in the RBP Gene Set Collection v1.0

Content: genes whose RNA carries reproducible eCLIP peaks of the protein in the named cell line

Bound RNAs (5):
- FMC1 (formation of mitochondrial complex V assembly factor 1)
- MIR3667HG (MIR3667 host gene)
- LUC7L2 (LUC7 like 2, pre-mRNA splicing factor)
- NEAT1 (nuclear paraspeckle assembly transcript 1)
- NDUFS7 (NADH:ubiquinone oxidoreductase core subunit S7)
